Organism: Homo sapiens
Source: GenCC gene-disease validity submissions

Genes (1):
- RAD21 (RAD21 cohesin complex component): limited (unknown, Labcorp Genetics (formerly Invitae)) PMID:25575569; strong (autosomal recessive, PanelApp Australia) PMID:14638363 PMID:25575569

Disease: Mungan syndrome
Identifier: MONDO:0012657
